Organism: Arabidopsis thaliana
Source: Gene Ontology annotations
Aspect: cellular component
Evidence codes: HDA high-throughput direct assay; IBA biological aspect of ancestor; IDA direct assay

Genes annotated directly (60):
- AT2G15240 (UNC-50 family protein): located in, HDA PMID:31266899
- AT1G62305 (Core-2/I-branching beta-1,6-N-acetylglucosaminyltransferase family protein): located in, HDA PMID:31266899
- AT3G23300 (S-adenosyl-L-methionine-dependent methyltransferases superfamily protein): located in, HDA PMID:31266899
- AT1G21480 (Exostosin family protein): located in, HDA PMID:31266899
- AT2G34300 (S-adenosyl-L-methionine-dependent methyltransferases superfamily protein): located in, HDA PMID:31266899
- AT4G34960 (Cyclophilin-like peptidyl-prolyl cis-trans isomerase family protein): located in, HDA PMID:31266899
- EMP1 (Endomembrane protein 70 protein family): located in, HDA PMID:31266899
- XT1 (xylosyltransferase 1): located in, HDA PMID:31266899; IDA PMID:31266899
- MSR1 (O-fucosyltransferase family protein): located in, HDA PMID:31266899
- GAUT1 (galacturonosyltransferase 1): located in, HDA PMID:31266899
- AT3G26370 (O-fucosyltransferase family protein): located in, HDA PMID:31266899
- AT4G22750 (DHHC-type zinc finger protein): located in, HDA PMID:31266899
- APY1 (apyrase 1): located in, HDA PMID:31266899
- APY2 (apyrase 2): located in, HDA PMID:31266899; IDA PMID:31266899
- AT2G22795 (uncharacterized protein): located in, HDA PMID:31266899
- GUT1 (Exostosin family protein): located in, HDA PMID:31266899
- AT4G24805 (S-adenosyl-L-methionine-dependent methyltransferases superfamily protein): located in, HDA PMID:31266899
- AT3G51580 (uncharacterized protein): located in, HDA PMID:31266899
- MNS3 (alpha-mannosidase 3): located in, HDA PMID:31266899
- AT1G64385 (uncharacterized protein): located in, HDA PMID:31266899
- AT5G64030 (S-adenosyl-L-methionine-dependent methyltransferases superfamily protein): located in, HDA PMID:31266899
- AT1G29470 (S-adenosyl-L-methionine-dependent methyltransferases superfamily protein): located in, HDA PMID:31266899
- AT4G17430 (O-fucosyltransferase family protein): located in, HDA PMID:31266899
- GOS11 (golgi snare 11): is active in, IBA
- AT1G63420 (O-glucosyltransferase-like protein (DUF821)): located in, HDA PMID:31266899
- GAUT7 (galacturonosyltransferase 7): located in, HDA PMID:31266899
- MSR2 (O-fucosyltransferase family protein): located in, HDA PMID:31266899
- TBL23 (TRICHOME BIREFRINGENCE-LIKE 23): located in, HDA PMID:31266899
- AT5G35160 (Endomembrane protein 70 protein family): located in, HDA PMID:31266899
- AT1G51540 (Galactose oxidase/kelch repeat superfamily protein): located in, HDA PMID:31266899
- AT1G27930 (glucuronoxylan 4-O-methyltransferase-like protein (DUF579)): located in, HDA PMID:31266899
- AT3G55920 (Cyclophilin-like peptidyl-prolyl cis-trans isomerase family protein): located in, HDA PMID:31266899
- AT3G56820 (RmlC-type cupin): located in, HDA PMID:31266899
- XYLT (beta-1,2-xylosyltransferase): located in, IDA PMID:12943552
- FT1 (fucosyltransferase 1): located in, HDA PMID:31266899
- GOS12 (golgi snare 12): is active in, IBA
- CGL1 (alpha-1,3-mannosyl-glycoprotein beta-1,2-N-acetylglucosaminyltransferase): located in, HDA PMID:31266899
- AT3G27220 (Galactose oxidase/kelch repeat superfamily protein): located in, HDA PMID:31266899
- AT1G31850 (S-adenosyl-L-methionine-dependent methyltransferases superfamily protein): located in, HDA PMID:31266899
- AT5G25265 (Hyp O-arabinosyltransferase-like protein): located in, HDA PMID:31266899
- AT3G66654 (Cyclophilin-like peptidyl-prolyl cis-trans isomerase family protein): located in, HDA PMID:31266899
- AT1G29790 (S-adenosyl-L-methionine-dependent methyltransferases superfamily protein): located in, HDA PMID:31266899
- AT5G25100 (Endomembrane protein 70 protein family): located in, HDA PMID:31266899
- AT3G49720 (uncharacterized protein): located in, HDA PMID:31266899
- PGSIP6 (plant glycogenin-like starch initiation protein 6): located in, HDA PMID:31266899
- GAE5 (UDP-D-glucuronate 4-epimerase 5): located in, HDA PMID:31266899
- CSLA02 (cellulose synthase-like A02): located in, HDA PMID:31266899
- AT4G33910 (2-oxoglutarate (2OG) and Fe(II)-dependent oxygenase superfamily protein): located in, HDA PMID:31266899
- AT1G26850 (S-adenosyl-L-methionine-dependent methyltransferases superfamily protein): located in, HDA PMID:31266899
- AT2G04280 (calcium ion-binding protein): located in, HDA PMID:31266899
- GAUT3 (galacturonosyltransferase 3): located in, HDA PMID:31266899
- AT4G33740 (myb-like protein X): located in, HDA PMID:31266899
- AT4G36790 (Major facilitator superfamily protein): located in, HDA PMID:31266899
- RRA3 (Nucleotide-diphospho-sugar transferase family protein): located in, HDA PMID:31266899; IDA PMID:31266899
- AT5G53340 (Galactosyltransferase family protein): located in, HDA PMID:31266899
- AT4G18030 (S-adenosyl-L-methionine-dependent methyltransferases superfamily protein): located in, HDA PMID:31266899
- AT2G32580 (transmembrane protein, putative (DUF1068)): located in, HDA PMID:31266899
- TMN1 (transmembrane nine 1): located in, IDA PMID:22570441
- COBL2 (COBRA-like protein 2 precursor): located in, HDA PMID:31266899
- AT4G31350 (Core-2/I-branching beta-1,6-N-acetylglucosaminyltransferase family protein): located in, HDA PMID:31266899

GO term: Golgi medial cisterna
The middle Golgi cisterna (or cisternae).
Identifier: GO:0005797
Synonyms: Golgi apparatus medial cisterna
Parent terms: is a Golgi cisterna
